Organism: Canis lupus familiaris
Source: Gene Ontology annotations
Aspect: molecular function
Evidence codes: IBA biological aspect of ancestor; IEA electronic annotation

Genes annotated directly (2):
- C1GALT1C1 (C1GALT1 specific chaperone 1): enables, IEA
- C1GALT1 (core 1 synthase, glycoprotein-N-acetylgalactosamine 3-beta-galactosyltransferase 1): enables, IEA; IBA

GO term: N-acetylgalactosaminide beta-1,3-galactosyltransferase activity
Catalysis of the reaction: an N-acetyl-alpha-D-galactosaminyl derivative + UDP-alpha-D-galactose = a beta-D-galactosyl-(1->3)-N-acetyl-alpha-D-galactosaminyl derivative + UDP + H+.
Identifier: GO:0016263
Synonyms: glycoprotein-N-acetylgalactosamine 3-beta-galactosyltransferase activity
Parent terms: is a UDP-galactosyltransferase activity; is a beta-1,3-galactosyltransferase activity; is a catalytic activity, acting on a glycoprotein
